# vegf signaling pathway

Organism: Homo sapiens
Source: Harmonizome dataset KEGG Pathways
Set type: pathway
Association: protein-pathway associations from curated pathways
Measurement: association by literature curation

Genes (68):
- PIK3R2 (phosphoinositide-3-kinase regulatory subunit 2)
- PLA2G2D (phospholipase A2 group IID)
- NFATC4 (nuclear factor of activated T cells 4)
- PLA2G5 (phospholipase A2 group V)
- PIK3CA (phosphatidylinositol-4,5-bisphosphate 3-kinase catalytic subunit alpha)
- NFATC1 (nuclear factor of activated T cells 1)
- PIK3CB (phosphatidylinositol-4,5-bisphosphate 3-kinase catalytic subunit beta)
- SHC2 (SHC adaptor protein 2)
- PIK3CG (phosphatidylinositol-4,5-bisphosphate 3-kinase catalytic subunit gamma)
- MAP2K2 (mitogen-activated protein kinase kinase 2)
- SRC (SRC proto-oncogene, non-receptor tyrosine kinase)
- AKT2 (AKT serine/threonine kinase 2)
- MAPK3 (mitogen-activated protein kinase 3)
- RAF1 (Raf-1 proto-oncogene, serine/threonine kinase)
- AKT3 (AKT serine/threonine kinase 3)
- PLA2G2F (phospholipase A2 group IIF)
- AKT1 (AKT serine/threonine kinase 1)
- PTK2 (protein tyrosine kinase 2)
- PPP3R2 (protein phosphatase 3 regulatory subunit B, beta)
- PLA2G1B (phospholipase A2 group IB)
- PLA2G6 (phospholipase A2 group VI)
- PRKCG (protein kinase C gamma)
- PIK3CD (phosphatidylinositol-4,5-bisphosphate 3-kinase catalytic subunit delta)
- CASP9 (caspase 9)
- PPP3R1 (protein phosphatase 3 regulatory subunit B, alpha)
- PLA2G3 (phospholipase A2 group III)
- MAPK11 (mitogen-activated protein kinase 11)
- PIK3R5 (phosphoinositide-3-kinase regulatory subunit 5)
- PXN (paxillin)
- PLA2G4A (phospholipase A2 group IVA)
- SPHK2 (sphingosine kinase 2)
- PIK3R3 (phosphoinositide-3-kinase regulatory subunit 3)
- PLCG1 (phospholipase C gamma 1)
- PPP3CA (protein phosphatase 3 catalytic subunit alpha)
- PPP3CC (protein phosphatase 3 catalytic subunit gamma)
- BAD (BCL2 associated agonist of cell death)
- NRAS (NRAS proto-oncogene, GTPase)
- SPHK1 (sphingosine kinase 1)
- MAPK14 (mitogen-activated protein kinase 14)
- NFATC2 (nuclear factor of activated T cells 2)
- KRAS (KRas proto-oncogene, GTPase)
- MAP2K1 (mitogen-activated protein kinase kinase 1)
- PLA2G12B (phospholipase A2 group XIIB)
- SH2D2A (SH2 domain containing 2A)
- CDC42 (cell division cycle 42)
- PLA2G2E (phospholipase A2 group IIE)
- PLCG2 (phospholipase C gamma 2)
- RAC1 (Rac family small GTPase 1)
- KDR (kinase insert domain receptor)
- MAPK1 (mitogen-activated protein kinase 1)
- PIK3R1 (phosphoinositide-3-kinase regulatory subunit 1)
- PLA2G2A (phospholipase A2 group IIA)
- NFATC3 (nuclear factor of activated T cells 3)
- RAC3 (Rac family small GTPase 3)
- RAC2 (Rac family small GTPase 2)
- PRKCA (protein kinase C alpha)
- MAPKAPK2 (MAPK activated protein kinase 2)
- HRAS (HRas proto-oncogene, GTPase)
- PLA2G12A (phospholipase A2 group XIIA)
- MAPK13 (mitogen-activated protein kinase 13)
- MAPKAPK3 (MAPK activated protein kinase 3)
- PTGS2 (prostaglandin-endoperoxide synthase 2)
- MAPK12 (mitogen-activated protein kinase 12)
- VEGFA (vascular endothelial growth factor A)
- PPP3CB (protein phosphatase 3 catalytic subunit beta)
- NOS3 (nitric oxide synthase 3)
- PLA2G10 (phospholipase A2 group X)
- NFAT5 (nuclear factor of activated T cells 5)

Link: http://www.genome.jp/kegg/pathway/hsa/hsa04370.html
